Gene list: ABL1 human kinase ARCHS4 coexpression
Species: Homo sapiens
Database: Enrichr library ARCHS4 Kinases Coexp
Set type: genes whose expression correlates most with the named gene across public RNA-seq samples
Resource: http://amp.pharm.mssm.edu/archs4

Genes (299):
AARS1, ABCC1, ACIN1, ACTN1, ACTN4, ADD1, ADGRA2, AKT1, AKT1S1, ANKRD52, AP2B1, AP3D1, APP, ARFGAP1, ARHGAP35, ARHGDIA, ARHGEF17, ATAD3A, ATN1, ATXN2L, ATXN7L3, B4GALT2, BAG6, BCAR1, BCL9L,
BLTP2, BMP1, BSG, BTBD2, CAD, CALR, CAPNS1, CARM1, CAVIN1, CCAR2, CD151, CD276, CDC42BPB, CDC42EP1, CDK16, CENPB, CHD4, CHERP, CHPF, CIC, CIZ1, CKAP4, CLIC4, CLPTM1, CLUH,
CNOT12, COL18A1, COL1A1, COL1A2, COL4A2, COL5A1, COL6A1, COL6A2, CPSF1, CRTAP, CTNNA1, CUL7, CYTH3, DAB2IP, DAG1, DAPK3, DAZAP1, DBN1, DDB1, DDX42, DHX38, DLST, DVL1, DVL3, DYNC1H1,
ECE1, EEF2, EHD2, EIF3B, EIF4G1, EIF4H, EMILIN1, EPHB4, ERF, ERGIC1, FAM168B, FASN, FBN1, FBXL19, FGFRL1, FKBP10, FLII, FLNA, FN1, FSCN1, FSTL1, FUBP3, GALNT2, GANAB, GATAD2A,
GBF1, GCN1, GNA12, GNB1, GPC1, GTF3C1, HCFC1, HDGF, HDLBP, HIRA, HK1, HMGXB3, HNRNPL, HNRNPUL1, HNRNPUL2-BSCL2, HUWE1, HYOU1, IGFBP4, ILF3, INCENP, INF2, INPPL1, INTS1, IPO7, IRAK1,
ITGB5, KANK2, KDM5C, KHSRP, KIFC1, KIRREL1, KPNB1, LAMB1, LAMB2, LAMC1, LARP1, LASP1, LDB1, LLGL1, LMNB2, LOXL1, LOXL2, LRFN4, LRP1, LTBP2, LZTS2, MAP4, MARVELD1, MAST2, MAZ,
MEGF8, MFGE8, MGAT4B, MINK1, MLEC, MLLT1, MMP14, MMP2, MOGS, MPRIP, MRC2, MTA1, MTOR, MXRA8, MYBBP1A, MYH9, MYO1C, NACC1, NCOR2, NDST1, NELFB, NFE2L1, NIBAN2, NOMO1, NOP9,
NT5DC2, NUCB1, NUMA1, NUP188, P3H3, P4HB, PCNX3, PCOLCE, PDGFRB, PES1, PHF19, PIEZO1, PIK3R2, PIP5K1C, PKM, PKN1, PLCB3, PLOD1, PLOD3, PLXNA1, PLXNB2, POFUT2, POM121, PRKCSH, PRPF19,
PRPF8, PRR12, PRRC2B, PSMD3, PTBP1, PTK7, PTMS, PTPA, PTPN23, PTPRS, PXDN, PYCR1, RABL6, RAD23B, RAI1, RCC2, RNF40, RRBP1, RUSF1, SBF1, SCAF1, SCARA3, SCARF2, SCRIB, SCYL1,
SDF4, SEC16A, SEC61A1, SELENON, SENP3, SEPTIN9, SERPINH1, SH3BP4, SH3GL1, SH3PXD2A, SH3PXD2B, SHC1, SKI, SLC12A4, SLC1A5, SLC39A7, SLC4A2, SLC6A8, SMG5, SMPD4, SMTN, SND1, SNRNP200, SNX33, SPINDOC,
SREBF2, SRRM2, SSRP1, STRN4, SUPT6H, SURF4, SYDE1, SZRD1, TAF15, TAOK2, TBC1D16, TBC1D9B, TCF3, TEAD1, TEAD2, TIMP2, TKT, TMEM184B, TMEM214, TNPO2, TPM4, TRAF7, TRAM2, TRIM28, TRIO,
TRRAP, TSPAN9, TTYH3, U2AF2, UBA1, UBFD1, UBR4, UBTF, UPF1, USP5, VARS1, VASN, VCL, WDR1, WIZ, YAP1, YBX1, YKT6, ZBTB12, ZC3H7B, ZDHHC5, ZDHHC8, ZNF512B, ZNF777
